Organism: Schizosaccharomyces pombe
Source: Gene Ontology annotations
Aspect: cellular component
Evidence codes: IEA electronic annotation

Genes annotated directly: located in, IEA (5):
- vas2 (AP-1 complex subunit sigma)
- apl6 (AP-3 adaptor complex subunit Apl6)
- apm1 (AP-1 complex subunit mu)
- apl5 (AP-3 adaptor complex subunit Apl5)
- apl4 (AP-1 complex subunit gamma)

Further genes annotated to more specific terms (9):
- apl1 (AP-2 adaptor complex subunit Apl1)
- apl2 (AP-1 adaptor complex beta subunit Apl2)
- apl3 (AP-2 adaptor complex subunit Alp3)
- apm4 (AP-2 adaptor complex subunit Apm4)
- aps2 (AP-2 adaptor complex subunit Aps2)
- chc1 (clathrin heavy chain Chc1)
- clc1 (clathrin light chain Clc1)
- ent1 (epsin)
- ent3 (ENTH/VHS domain-containing protein Ent3)

GO term: clathrin-coated vesicle membrane
The lipid bilayer surrounding a clathrin-coated vesicle.
Identifier: GO:0030665
Parent terms: is a coated vesicle membrane; part of clathrin-coated vesicle
Child terms with annotated genes: trans-Golgi network transport vesicle membrane (10); clathrin vesicle coat (12); clathrin-coated endocytic vesicle membrane (4)
